Organism: Mus musculus
Source: miEAA, GO Annotations indirect mature

microRNAs (31):
mmu-miR-17-5p mmu-miR-1905 mmu-miR-3064-5p mmu-miR-3085-3p mmu-miR-3087-3p mmu-miR-344d-3p mmu-miR-344e-3p mmu-miR-3470b mmu-miR-369-3p mmu-miR-374b-5p mmu-miR-374c-5p mmu-miR-410-3p mmu-miR-466d-5p mmu-miR-466f mmu-miR-466f-5p mmu-miR-466h-5p mmu-miR-466i-5p mmu-miR-466j mmu-miR-466k mmu-miR-466l-5p mmu-miR-466m-5p mmu-miR-466n-5p mmu-miR-467e-5p mmu-miR-467h mmu-miR-511-3p
mmu-miR-669m-5p mmu-miR-677-5p mmu-miR-698-3p mmu-miR-763 mmu-miR-802-5p mmu-miR-9-5p

microRNA set: bile acid transmembrane transporter activity (GO:0015125)
